mRNA dihydrouridine synthase activity
Schizosaccharomyces pombe, Gene Ontology annotations

Catalysis of the reaction: mRNA-uracil + NAD(P)+ = mRNA-dihydrouridine + NAD(P)H+ + H+.

Identifier: GO:0106414
Parent terms: is a RNA dihydrouridine synthase activity
Aspect: molecular function
Evidence codes: EXP inferred from experiment; IEA electronic annotation

Genes annotated directly (4):
- dus1 (tRNA dihydrouridine synthase Dus1): enables, EXP PMID:34798057; IEA
- dus2 (tRNA dihydrouridine synthase Dus2): enables, EXP PMID:34798057; IEA
- dus3 (tRNA dihydrouridine synthase Dus3): enables, EXP PMID:34798057; IEA
- dus4 (tRNA dihydrouridine synthase Dus4): enables, EXP PMID:34798057; IEA
